Organism: Homo sapiens
Source: miEAA, miRTarBase mature

microRNAs (19):
hsa-miR-6785-5p, hsa-miR-4728-5p, hsa-miR-151a-5p, hsa-miR-6130, hsa-miR-4739, hsa-miR-4756-5p, hsa-miR-4779, hsa-miR-423-5p, hsa-miR-6797-5p, hsa-miR-3184-5p, hsa-miR-6883-5p, hsa-miR-4510, hsa-miR-6133, hsa-miR-6129, hsa-miR-1249-5p, hsa-miR-151b, hsa-miR-6127, hsa-miR-149-3p, hsa-miR-1321

microRNA set: SPEF1
